Organism: Homo sapiens
Source: Probes & Drugs

Targets (11):
- ALDH1A1 (aldehyde dehydrogenase 1 family member A1): biochemical pActivity 4.5
- AMPC: biochemical pActivity 4.95
- HPGD (15-hydroxyprostaglandin dehydrogenase): biochemical pActivity 4.6
- HSD17B10 (hydroxysteroid 17-beta dehydrogenase 10): biochemical pActivity 4.5
- KDM4E (lysine demethylase 4E): biochemical pActivity 4.45
- MAPT (microtubule associated protein tau): biochemical pActivity 5.05
- NPC1 (NPC intracellular cholesterol transporter 1): biochemical pActivity 5.55
- POLB (DNA polymerase beta): biochemical pActivity 5.4
- RAB9A (RAB9A, member RAS oncogene family): biochemical pActivity 5.35
- RORC (RAR related orphan receptor C): biochemical pActivity 6.5
- SMN1 (survival of motor neuron 1, telomeric): biochemical pActivity 5.05

Compound: PD230783
